# PD242893

Organism: Homo sapiens
Source: Probes & Drugs

Targets (5):
- PIK3CA (phosphatidylinositol-4,5-bisphosphate 3-kinase catalytic subunit alpha): biochemical pActivity 5.07
- PIK3CB (phosphatidylinositol-4,5-bisphosphate 3-kinase catalytic subunit beta): biochemical pActivity 4.3
- PIK3CG (phosphatidylinositol-4,5-bisphosphate 3-kinase catalytic subunit gamma): biochemical pActivity 5.11
- PRKDC (protein kinase, DNA-activated, catalytic subunit): biochemical pActivity 5.89
- PIK3CD (phosphatidylinositol-4,5-bisphosphate 3-kinase catalytic subunit delta): biochemical pActivity 5.02
